Organism: Homo sapiens
Source: ChEA3, ENCODE ChIP-seq library
Content: genes bound by the factor in one ENCODE ChIP-seq experiment

Putative targets (1868):
AAGAB, AAMP, AARS1, AARSD1, AASS, ABCA1, ABCA5, ABCA7, ABCB7, ABCB9, ABHD10, ABHD13, ABHD14A, ABHD14A-ACY1, ABHD17A, ABHD4, ACAD10, ACADS, ACAP2, ACAT1, ACO1, ACOT1, ACOT13, ACOT9, ACP1,
ACP2, ACSF3, ACSL1, ACSL4, ACSM5, ACTR1A, ADAM22, ADAR, ADCY6, ADGRG6, ADHFE1, ADO, ADSL, AEBP2, AFAP1, AFF4, AGAP2-AS1, AGFG1, AGPAT5, AGT, AGTR1, AIFM1, AIFM2, AIMP2, AKAP5,
AKAP8L, ALAS1, ALCAM, ALDH1L2, ALDOA, ALG10, ALG12, ALG14, ALKBH3, ALKBH4, ALKBH5, AMBP, AMN1, ANAPC1, ANAPC16, ANKEF1, ANKFY1, ANKRD1, ANKRD27, ANKRD37, ANKRD44, ANKRD52, ANXA6, AOX1, AP1B1,
AP1G1, AP1M1, AP1S1, AP2A2, AP4B1, API5, APLP1, APOC2, APOOL, APRT, AQR, ARFGEF2, ARFIP1, ARFIP2, ARFRP1, ARGLU1, ARHGAP10, ARHGAP11A, ARHGAP18, ARHGAP27, ARHGAP29, ARL1, ARL4A, ARL4C, ARL6IP6,
ARL8B, ARMC1, ARMC7, ARMC9, ARMCX3, ARMCX6, ARRDC3, ARSD, ART5, ASAH2B, ASAP1, ASAP3, ASB13, ASCC2, ASF1A, ASGR2, ASTE1, ATAD5, ATE1, ATG10, ATG12, ATG7, ATL2, ATM, ATN1,
ATP11B, ATP1A1-AS1, ATP1B3, ATP2A2, ATP2B2, ATP5PO, ATP6AP1, ATP6V0D1, ATP6V1F, ATP7A, ATR, ATRIP, ATXN10, ATXN7L2, AUP1, AVL9, AZGP1, B3GLCT, B4GALNT1, BAG1, BATF2, BAZ1B, BBS1, BBS4, BCAS3,
BCKDK, BCL2L13, BCL2L2, BCL2L2-PABPN1, BCLAF1, BCR, BDH2, BDNF-AS, BECN1, BIN3, BIRC3, BIRC5, BIVM, BLMH, BLOC1S4, BMS1P4, BOK, BORA, BPGM, BPNT1, BPNT2, BRCA1, BRCA2, BRCC3, BRD3OS,
BRIP1, BRPF3, BTBD10, BTBD8, BTRC, BUB1B, BUD13, BUD23, C1D, C1GALT1, C1QBP, C1RL, C1S, C2CD4A, CACNB1, CACYBP, CADM1, CAHM, CALCOCO1, CALM1, CALR3, CAMK2G, CAPN7, CAPZA2, CARMIL3,
CARS1, CASP8, CASP9, CAT, CATSPER2P1, CAVIN1, CBLL1, CBX5, CBX8, CC2D1A, CC2D1B, CCDC102B, CCDC117, CCDC127, CCDC15, CCDC150, CCDC159, CCDC167, CCDC191, CCDC22, CCDC25, CCDC28A, CCDC34, CCDC51, CCDC66,
CCDC93, CCND1, CCNI, CCNJL, CCT4, CCT5, CCT6A, CCT6B, CD2AP, CD40, CD47, CD55, CD59, CD7, CD86, CD8A, CDADC1, CDC14A, CDC37L1, CDC42EP2, CDC42SE2, CDK5R2, CDK5RAP2, CDK5RAP3, CDR2L,
CDS1, CENPE, CENPH, CENPK, CENPL, CENPW, CEP104, CEP112, CEP120, CEP152, CEP192, CEP20, CEP295, CEP41, CEP57L1, CEP72, CEP78, CEP83, CERCAM, CERS5, CES3, CETN3, CFAP184, CFAP263, CFAP36,
CFAP46, CFAP53, CFAP58, CH25H, CHCHD1, CHD2, CHD9, CHIC2, CHID1, CHMP1B, CHMP4B, CHN1, CHPF, CHRNA2, CHUK, CIAO1, CILK1, CIMIP2B, CINP, CIP2A, CIRSR, CIT, CKAP5, CKLF, CKLF-CMTM1,
CLASP1, CLCN2, CLCN4, CLCN7, CLDN1, CLDN11, CLEC16A, CLIC4, CLK1, CLN6, CLNS1A, CLPP, CMPK2, CMTM6, CNIH1, CNIH4, CNKSR1, CNOT10, CNOT6L, CNPY2, CNTLN, CNTNAP5, CNTROB, COG1, COG2,
COG8, COL16A1, COMMD4, COMMD6, COPE, COPG1, COPS2, COPS4, COPS9, COPZ1, COQ10B, CORO1C, COX16, COX17, CPAP, CPEB3, CPLANE2, CPN2, CRACR2B, CRAMP1, CRAT, CRBN, CREB3, CREB3L2, CREG2,
CRTC1, CRY1, CRYL1, CSNK1A1, CSPG4, CSRP1, CSTF3, CTBS, CTDSP2, CTHRC1, CTNNBL1, CTSH, CTU1, CTU2, CUTA, CUX1, CWC25, CWF19L1, CXADR, CXCL2, CXXC4, CYB5D2, CYB5R4, CYFIP2, CYRIB,
DAGLB, DAO, DBF4B, DBT, DCAF10, DCAF11, DCBLD2, DCDC1, DCK, DCLRE1C, DCP1B, DCUN1D1, DCUN1D5, DDB2, DDHD1, DDX19A, DDX21, DDX24, DDX27, DDX46, DEAF1, DEF6, DENND10, DENND10P1, DENND2C,
DENND4A, DEPDC1B, DEPDC7, DEPTOR, DESI2, DFFA, DFFB, DGCR6L, DGCR8, DGKQ, DGKZ, DHDDS, DHDH, DHFR, DHODH, DHRS13, DHRS7, DHX15, DHX37, DHX38, DIAPH3, DIDO1, DLGAP1-AS1, DLGAP5, DMAC2L,
DMAP1, DNAAF1, DNAAF11, DNAJB1, DNAJB2, DNAJC16, DNAJC24, DNAJC3, DNAJC9, DNALI1, DNM1, DNMBP, DNMT3B, DNTTIP2, DOK1, DOLPP1, DPAGT1, DPH1, DPH3, DPP3, DQX1, DRAP1, DRC12, DRG2, DROSHA,
DSP, DUSP11, DUSP12, DUSP15, DUSP18, DYM, DYNC2I2, DYRK3, DZANK1, E2F5, EBNA1BP2, EBP, ECE2, ECHDC1, EDA, EDC3, EDEM1, EDEM2, EEF1A1, EEF2, EFCAB7, EFNB1, EHBP1L1, EHD1, EHD2,
EI24, EIF2AK2, EIF2AK4, EIF2B1, EIF2B3, EIF3E, EIF3L, EIF3M, EIF4E2, EIF5A2, EIF6, ELAC2, ELOA, ELOVL2, ELOVL6, ELP3, EMC1, EME1, EML6, ENGASE, ENO2, ENOSF1, ENTPD2, ENTPD5, ENTREP3,
ENY2, EP400, EPG5, EPOR, ERCC3, ERI3, ERICH1, ERICH6, ERLEC1, ERN1, ERO1B, ESCO2, ESRP2, ETFDH, ETFRF1, ETHE1, ETNK1, ETV3, EVC, EXOC1, EXOG, EXOSC10, EXOSC2, EXOSC3, EXOSC4,
EXTL2, EYA3, F7, FAM114A1, FAM120AOS, FAM135A, FAM171A2, FAM185A, FAM199X, FAM234B, FANCF, FANCI, FARSA, FASTKD5, FAU, FBXO10, FBXO21, FBXO28, FBXO34, FBXO38, FBXO43, FBXW2, FBXW8, FCHSD1, FDFT1,
FDPS, FDX1, FFAR4, FGA, FGF9, FH, FHOD1, FIGNL1, FKBP15, FKBP4, FKBP8, FKBPL, FLAD1, FN3K, FNBP4, FNTA, FOS, FOXA1, FOXO1, FOXRED2, FRS2, FTL, FTO, FUS, FXR2,
G6PC3, GABPB1, GADD45A, GALNT4, GALT, GAS2, GATAD2A, GATC, GATD1, GBF1, GCAT, GCC2, GCSH, GDE1, GEM, GEMIN2, GEMIN5, GEMIN7, GET1, GET4, GFM2, GFOD3P, GGA2, GGH, GGT7,
GHDC, GLCCI1, GLE1, GLG1, GLMN, GLTPD2, GNA13, GNAI3, GNAL, GNL2, GNPAT, GNPTG, GOLGA1, GOLGA5, GOLM2, GOLT1A, GORASP1, GOSR1, GOT1, GPAT4, GPATCH4, GPBAR1, GPC5, GPHRA, GPHRB,
GPKOW, GPR108, GPR162, GPR3, GPR39, GPRIN1, GPSM1, GPSM2, GRHL1, GRIK4, GRIN2C, GRINA, GRK4, GRPEL1, GRPEL2, GSN, GSR, GSTK1, GSTM4, GSTT1, GTF2A1, GTF2A2, GTF2B, GTF2F2, GTF2H5,
GTF3A, GTPBP8, GUSB, GXYLT2, H1-10, H1-10-AS1, H1-5, H2AC11, H2AC6, H2AZ2, H3C3, H4C2, HAAO, HACD3, HAGH, HARS1, HAUS1, HAUS2, HAUS4, HAX1, HBQ1, HDAC1, HEATR5B, HELQ, HEXB,
HIF1AN, HIGD2A, HILPDA, HKDC1, HLF, HM13, HMGA1, HMGN1, HMGN3, HMGXB3, HMOX1, HNRNPA1L2, HNRNPLL, HNRNPUL1, HOOK2, HOOK3, HOXA13, HPCAL4, HRCT1, HS1BP3, HSCB, HSD11B2, HSDL2, HSF1, HSF2,
HSPA2, HSPD1, HTR7, IARS1, ICAM4, ICE2, IDS, IER3, IER5L, IFI30, IFITM2, IFT56, IFT70A, IGDCC3, IGF2BP2, IGHMBP2, IKBIP, IKBKB, IKZF4, IL17RB, IL17RD, IMPDH1, INAFM1, INKA2, INPP5B,
INPP5F, INTS12, INVS, IP6K1, IP6K2, IPO11, IPO9, IPPK, IRAG1-AS1, ISM1, ITFG2, ITGA2, ITGAL, ITM2C, ITPRIPL1, ITPRIPL2, JAKMIP1, JMJD4, KBTBD7, KCNC1, KCNS2, KCTD13, KDELR1, KDELR2, KDM1A,
KDM4D, KHDC4, KIAA0586, KIAA0753, KIAA1191, KIAA1586, KIDINS220, KIF11, KIF13B, KIF5B, KIF9-AS1, KLF12, KLHDC9, KLHL2, KLHL9, KMT5A, KPNA2, KPNA3, KPNA6, KRI1, KRIT1, KXD1, L3MBTL2, LCMT1, LDAF1,
LEMD2, LETM1, LHFPL5, LIMA1, LIN7C, LINC00115, LINC00235, LINC00240, LINC00261, LINC00467, LINC00494, LINC00954, LMBR1L, LMF1, LPAR1, LRGUK, LRP2, LRP8, LRRC14, LRRC20, LRRC28, LRRC36, LRRC49, LRRC57, LRRC58,
LSM10, LSM14A, LSM14B, LSM7, LUC7L3, LUZP1, LUZP6, LYAR, LYST, MACROD1, MAD2L1BP, MAEA, MAGEH1, MAML2, MAN2B2, MANEAL, MAP1B, MAP2K6, MAP3K11, MAP3K13, MAP3K7, MAPK8IP1, MAPRE3, MARCHF3, MARK2,
MARK3, MARS2, MASP2, MAST4, MATCAP2, MATN3, MBD3, MBNL2, MBTPS2, MCF2L, MCIDAS, MCM3, MCM8, MCU, MCUB, MDP1, MEAK7, MED12, MED23, MED31, MED4, MED8, MEF2B, MELK, METAP1,
METTL27, METTL3, METTL4, MFSD11, MFSD2A, MGA, MGRN1, MIB2, MICOS10, MICU3, MID1IP1, MIEF1, MIGA1, MINDY1, MINDY2, MINDY3, MIPEP, MIPOL1, MIR100HG, MIR1281, MIR130A, MIR130B, MIR143, MIR210HG, MIR3175,
MIR330, MIR3620, MIR3928, MIR3960, MIR425, MIR4453HG, MIR564, MIR636, MIS18BP1, MKNK1, MLXIPL, MMAB, MMACHC, MMD, MMP17, MMP23B, MMP7, MMUT, MNAT1, MNS1, MOCS2, MON1B, MORN2, MPHOSPH10, MPP1,
MPP3, MPPED2, MPV17L, MRE11, MRFAP1L1, MRM2, MRPL16, MRPL22, MRPL45, MRPL45P2, MRPL47, MRPL49, MRPL53, MRPL58, MRPL9, MRPS10, MRPS17, MRPS18A, MRPS21, MRPS24, MRPS26, MRPS31, MRPS7, MRTFB, MRTO4,
MSRB2, MTA2, MTA3, MTF2, MTFR2, MTHFD1, MTMR14, MTPN, MTRR, MTSS2, MTX3, MXI1, MYL12A, MYL9, MYO5C, MYSM1, MZT2B, N4BP3, NAA10, NAA35, NAA60, NAB2, NACC2, NAF1, NAGS,
NAMPT, NARS2, NAT9, NAXE, NCBP1, NCKIPSD, NCOA3, NDOR1, NDST2, NDUFA12, NDUFA2, NDUFA5, NDUFAF1, NDUFB1, NDUFB6, NDUFC1, NDUFS4, NDUFS8, NDUFV1, NECAP1, NECAP2, NEIL2, NEK5, NEK6, NEK8,
NELFA, NELFB, NEU4, NF2, NFATC2IP, NFKBID, NFX1, NFYB, NGLY1, NHSL1, NIPA2, NISCH, NKIRAS2, NKRF, NKTR, NLE1, NLN, NLRC4, NME6, NME9, NMT1, NOA1, NOAZFP, NOC4L, NOD1,
NOL10, NOP10, NOP53, NOTCH2, NOTCH2NLA, NPDC1, NPEPPS, NPLOC4, NPRL3, NR3C2, NR4A3, NRBP2, NRDC, NRF1, NRM, NSDHL, NSMCE2, NSUN2, NSUN5, NSUN6, NT5C2, NT5C3B, NT5M, NTAQ1, NTMT1,
NUB1, NUDCD3, NUDT6, NUMB, NUP133, NUP188, NUP62CL, NUP85, NUP93, NXF1, NYAP1, OAS3, OAZ1, OBI1, OCIAD1, OCRL, OIP5, OLA1, ONECUT1, OPN3, ORC3, ORC5, OS9, OSBP, OSBPL11,
OSBPL2, OSBPL8, OSCAR, OSGEP, OSGIN2, OSR2, OTUD7B, OTULINL, P2RY2, P2RY6, P3H3, PABPC1L, PABPC4, PACC1, PAFAH1B1, PAFAH2, PALB2, PAN2, PAPOLA, PAPOLG, PAQR3, PAQR8, PARK7, PARL, PATJ,
PAXBP1-AS1, PCBD2, PCBP4, PCCA, PCDHB2, PCOLCE, PCSK5, PDCD11, PDCD5, PDE1B, PDE4A, PDE4DIP, PDE9A, PDIA6, PDP2, PDSS1, PDZRN3, PEBP1, PECR, PER1, PER2, PET117, PEX1, PEX3, PEX6,
PFDN4, PGAP2, PGBD1, PGBD4, PGS1, PHETA1, PHF6, PHLDA3, PIAS2, PIAS4, PICK1, PIEZO1, PIGA, PIGG, PIGK, PIGL, PIGM, PIGP, PIGW, PIGX, PIGY, PIGZ, PIH1D1, PIK3IP1, PIK3R4,
PILRB, PIM2, PIP4K2C, PIP4P2, PIP5K1A, PIP5KL1, PJA1, PJA2, PKHD1L1, PLA2G6, PLBD2, PLCG1, PLCXD2, PLEKHA1, PLEKHF1, PLEKHG6, PLEKHO1, PLK2, PLPP6, PLPP7, PLS1, PLXNB3, PLXNC1, PM20D2, PMEL,
PMPCA, PNMA1, PNRC1, POFUT3, POGLUT2, POLB, POLD2, POLD4, POLDIP2, POLG, POLH, POLR1C, POLR1H, POLR2C, POLR2F, POLR2I, POLR2J3, POLR3A, POLR3D, POP5, POP7, PPA2, PPAN, PPAN-P2RY11, PPARG,
PPARGC1A, PPARGC1B, PPCDC, PPCS, PPDPF, PPID, PPIH, PPM1F, PPM1G, PPP1CA, PPP1R9B, PPP2CB, PPP2R3C, PPP3CC, PPP6C, PPRC1, PRAME, PRDX3, PREB, PRECSIT, PREP, PREPL, PRKCE, PRKN, PRMT1,
PRORSD1P, PROSER1, PRPF6, PRPF8, PRPS2, PRPSAP2, PRRC1, PRRG4, PSEN1, PSMC1, PSMC3IP, PSMC6, PSMD12, PSMD5, PSMG3-AS1, PSMG4, PTAFR, PTAR1, PTCD2, PTCH1, PTGER1, PTGR2, PTK2B, PTOV1, PTPMT1,
PTPN14, PTPRM, PTTG1, PUM1, PUS1, PVT1, PWP2, PXN, PYGO2, QARS, RAB11FIP2, RAB1A, RAB2B, RAB31, RAB36, RAB3D, RAB43, RAB8A, RABAC1, RABEPK, RABGGTB, RACGAP1, RAD18, RAD51D, RAD54B,
RAD9A, RALGAPB, RAPH1, RARRES2, RASGEF1B, RASL11B, RASSF7, RB1, RBAK, RBL2, RBM11, RBM19, RBM28, RBM5, RBMS1, RBMS2, RBP5, RBSN, RCC1L, RCE1, RCN2, RECQL, REEP2, RELCH, RELL2,
RELT, RFX2, RGL1, RGS17, RHBDD1, RHBG, RHOB, RHOD, RHOT2, RIPOR1, RLF, RMDN1, RNASEH1, RNASEH1-DT, RNF113A, RNF13, RNF130, RNF141, RNF168, RNF185, RNF20, RNF25, RNF44, RNF7, RNU11,
ROM1, RP2, RP9P, RPE, RPGR, RPL12, RPL14, RPL29, RPL31, RPL32, RPL36, RPL37A, RPL41, RPL7A, RPL7L1, RPL9, RPLP0, RPLP1, RPP30, RPP40, RPS10, RPS10-NUDT3, RPS15, RPS16, RPS19,
RPS26, RPS27, RPS4X, RPS6KA4, RPS6KB2, RPS7, RPTOR, RPUSD1, RPUSD2, RRAGA, RRAGB, RRP1, RRP12, RRP7BP, RSAD1, RUBCN, RUFY2, RUNDC1, RWDD2B, RXYLT1, S100A11, S100A13, SAAL1, SACK1D, SAFB2,
SARNP, SASH1, SAXO6, SCAND2P, SCARF2, SCFD1, SCFD2, SCP2, SCRN3, SCYL3, SDAD1, SDC1, SDC2, SEC14L1, SEC22B, SEC23IP, SEC61A2, SELENBP1, SELENOW, SENP3, SENP3-EIF4A1, SENP6, SEPHS2, SERHL2, SERP1,
SERPINA10, SERPINC1, SESN2, SETD1B, SETD4, SEZ6, SF1, SF3B1, SFSWAP, SGMS2, SGO2, SH3BGR, SH3BGRL2, SH3BP4, SH3GL1, SHC1, SHLD2, SHQ1, SIK2, SIL1, SINHCAF, SIRT2, SIRT4, SIRT6, SIRT7,
SKA1, SKA3, SLC12A2, SLC13A5, SLC15A4, SLC16A1, SLC22A5, SLC25A20, SLC25A39, SLC25A48, SLC25A5, SLC26A2, SLC26A6, SLC27A2, SLC28A1, SLC29A1, SLC2A1, SLC2A11, SLC2A3, SLC2A6, SLC30A5, SLC30A6, SLC35A1, SLC35A5, SLC35C1,
SLC35E3, SLC35G2, SLC37A3, SLC38A4, SLC38A6, SLC48A1, SLC49A4, SLC60A2, SLC66A1, SLC6A12, SLC6A9, SLC7A11, SLC8B1, SLC9B1, SLTM, SMAD4, SMARCC1, SMC3, SMG8, SMIM26, SMOX, SMU1, SMUG1, SNAI3-AS1, SNAPC3,
SNAPIN, SNF8, SNHG12, SNHG20, SNHG7, SNIP1, SNORA3A, SNORA3B, SNORD29, SNRK, SNRNP25, SNRNP27, SNRPA1, SNRPB2, SNRPF, SNURF, SNX1, SNX21, SNX22, SNX5, SNX8, SOAT2, SOCS2, SOCS4, SOD3,
SORBS1, SOWAHD, SP100, SPA17, SPAG16, SPAG5-AS1, SPAST, SPATA24, SPATA4, SPATA7, SPC25, SPECC1L, SPEF2, SPIDR, SPIN2B, SPINK2, SPOCK3, SPPL2B, SPRYD3, SPRYD4, SPSB1, SPTAN1, SPTLC1, SPTLC2, SPTLC3,
SRPK1, SRRM3, SRSF5, SRSF9, SS18, SSBP4, SSR2, ST3GAL1, STAP2, STARD10, STAT2, STAU1, STK36, STMN1, STOM, STOML1, STON1-GTF2A1L, STRIP1, STX16, STX16-NPEPL1, STX17, STX18-AS1, STX7, STXBP1, STXBP3,
STYXL1, SUCLG1, SUPT20H, SUPT5H, SUPT6H, SURF2, SUSD4, SVOP, SWAP70, SYAP1, SYTL1, TACO1, TADA3, TAF1, TAF15, TAF1B, TAF4B, TAF5, TAF7, TAF9B, TARDBP, TAS1R3, TBC1D2B, TBC1D7, TBCCD1,
TBCE, TBL2, TBX1, TCEA3, TCEAL8, TCEANC, TCF12, TDP1, TEAD4, TEF, TEKT2, TELO2, TENT4B, TESC, TET1, TEX10, TFB1M, TFIP11, TGDS, TGFA, TGFBR1, THADA, THOC5, THSD1P1, TIAL1,
TIFA, TIMM10B, TIMM8B, TIMMDC1, TINF2, TIPARP, TIPIN, TJAP1, TK1, TLE5, TLE6, TLL2, TM6SF2, TM9SF2, TM9SF3, TMBIM1, TMBIM6, TMCO1, TMED7, TMED7-TICAM2, TMEM101, TMEM107, TMEM115, TMEM126A, TMEM129,
TMEM132A, TMEM135, TMEM147, TMEM14A, TMEM158, TMEM167A, TMEM185B, TMEM203, TMEM209, TMEM214, TMEM219, TMEM223, TMEM255B, TMEM38B, TMEM41A, TMEM51, TMEM72-AS1, TMEM87A, TMEM91, TMT1B, TMTC4, TMUB1, TMUB2, TNFAIP1, TNFRSF11A,
TNFRSF14, TNIP2, TNKS, TNPO2, TOB2P1, TOMM22, TOMM5, TOMM6, TONSL, TOP3B, TOR1A, TOR1B, TOR2A, TP53RK, TP53TG1, TPCN2, TPD52L1, TPP1, TPRKB, TRAIP, TRAPPC11, TRAPPC5, TRIAP1, TRIP11, TRIP4,
TRIT1, TRMT10B, TRNT1, TSEN2, TSLIG3C, TSPAN13, TSPAN15, TSPAN31, TSR1, TTC21A, TTC27, TTC28, TTC31, TTC39B, TTC4, TTLL13, TTLL9, TTPAL, TUBA4A, TUBB2A, TUBG2, TUBGCP4, TUSC2, TUT4, TVP23C,
TVP23C-CDRT4, TWF1, TXLNA, TXLNG, TXNDC11, TXNDC17, TXNDC5, TXNL4A, TXNRD2, TYRO3, UBA6, UBALD1, UBE2B, UBE2C, UBE2D1, UBE2E1, UBE2G2, UBE2K, UBE2L6, UBE3D, UBFD1, UBIAD1, UBOX5, UBQLN2, UBR4,
UBXN1, UBXN2A, UCK1, UEVLD, UFL1, UGDH, UGGT1, UGGT2, UGT2B4, UNC119, UNC5B, UNC93B1, UNKL, UPF2, UPF3B, UPRT, URGCP-MRPS24, URM1, UROS, USF1, USP14, USP19, USP20, USP38, USP45,
USP46, UTP11, VAMP3, VPS13C, VPS13D, VPS37B, VPS50, VPS53, VPS72, VPS8, VTI1B, VTRNA1-1, VTRNA1-2, VWA8, WAPL, WARS2, WASF1, WASHC5, WDFY1, WDHD1, WDPCP, WDR1, WDR19, WDR20, WDR26,
WDR31, WDR47, WDR55, WDR77, WDR82, WFIKKN1, WIPI1, WSB1, WWTR1-AS1, XBP1, XPO5, XRCC1, YAE1, YBEY, YIF1B, YIPF6, YTHDF2, YWHAQ, ZBED11, ZBED8L, ZBTB24, ZBTB26, ZBTB3, ZBTB33, ZBTB44,
ZBTB49, ZC2HC1A, ZC2HC1C, ZC3H10, ZCCHC4, ZCCHC8, ZDHHC11, ZDHHC20, ZDHHC3, ZDHHC9, ZFAND1, ZFAND4, ZFHX2, ZFP36, ZFP64, ZFPL1, ZFYVE27, ZG16B, ZKSCAN7, ZMAT5, ZMPSTE24, ZMYM5, ZNF143, ZNF155, ZNF17,
ZNF174, ZNF182, ZNF189, ZNF20, ZNF204P, ZNF211, ZNF233, ZNF271P, ZNF283, ZNF284, ZNF286A, ZNF300, ZNF324, ZNF37BP, ZNF416, ZNF419, ZNF43, ZNF430, ZNF433, ZNF44, ZNF443, ZNF451, ZNF491, ZNF512, ZNF527,
ZNF528, ZNF530, ZNF543, ZNF552, ZNF554, ZNF556, ZNF562, ZNF566, ZNF571, ZNF580, ZNF585A, ZNF594, ZNF599, ZNF613, ZNF614, ZNF619, ZNF621, ZNF625, ZNF625-ZNF20, ZNF649, ZNF680, ZNF682, ZNF689, ZNF696, ZNF714,
ZNF724, ZNF766, ZNF781, ZNF788P, ZNF8, ZNF813, ZNF816, ZNF816-ZNF321P, ZNF830, ZNF844, ZNF862, ZNF878, ZNF879, ZPR1, ZSCAN21, ZSWIM3, ZWILCH, ZYG11B

Experiment (factor, cell type, genome): MAZ HEPG2 HG19
